# cellular response to erythropoietin (GO:0036018)

Organism: Homo sapiens
Source: miEAA, GO Annotations indirect mature

microRNAs (13):
- hsa-miR-192-5p
- hsa-let-7g-3p
- hsa-miR-4668-3p
- hsa-miR-23a-3p
- hsa-let-7a-2-3p
- hsa-miR-3613-5p
- hsa-miR-493-5p
- hsa-miR-553
- hsa-let-7c-3p
- hsa-miR-296-3p
- hsa-miR-1225-3p
- hsa-miR-548c-3p
- hsa-miR-6823-5p
